Organism: Drosophila melanogaster
Source: FlyBase phenotype annotations (phenotypic class, or the anatomical structure affected)

Genes whose perturbation gives this phenotype (5):
- sc (scute): sc<mes26> PMID:10207068; sc<R2> PMID:11085260; sc<10-1> PMID:16084506; 29 more
- gig (gigas): gig<109> (somatic clone) PMID:9437021
- CtBP (C-terminal Binding Protein): CtBP<87De-10> (adult stage, somatic clone, increased number) PMID:18992810; CtBP<87De-10> (adult stage, somatic clone) PMID:18992810
- btv (beethoven): btv<1> (adult stage) PMID:37808471
- ac (achaete): ac<3B> PMID:10207068

Phenotype: anterior notopleural bristle
Anterior-most of the two notopleural bristles.
Identifier: FBbt:00004301
Synonyms: aNP
Parent terms: is a notopleural bristle
